Organism: Mus musculus
Source: Alliance of Genome Resources disease annotations
Evidence codes: IEA electronic annotation; TAS traceable author statement

Associated genes (1):
- Lztfl1 (leucine zipper transcription factor-like 1): implicated, TAS (Lztfl1<tm1.3Zpl>) PMID:30423168; TAS (Lztfl1<tm1e(KOMP)Wtsi>) PMID:26216965 | implicated via orthology, IEA based on LZTFL1 (Hsa)

Disease: Bardet-Biedl syndrome 17
A Bardet-Biedl syndrome that has material basis in homozygous or compound heterozygous mutation in the LZTFL1 gene on chromosome 3p21.
Identifier: DOID:0110139
Synonyms: BBS17; LZTFL1-RELATED CONDITION
Parent terms: is a Bardet-Biedl syndrome
